BMP1 (Homo sapiens): relations recorded in curated interaction databases

BMP1 interacts with ADAMTS1 (BioGRID) [PMID 33961781]; ADIPOQ (BioGRID) [PMID 33961781]; ADRA1A (BIND/IntAct/HPRD) [PMID 15525470]; ARMC8 (IntAct/BioGRID) [PMID 28514442, 33961781]; BCAN (BioGRID) [PMID 33961781]; BTLA (BioGRID) [PMID 33961781]; BTNL2 (BioGRID) [PMID 33961781]; C1QB (BioGRID) [PMID 33961781]; CA6 (BioGRID) [PMID 33961781]; CALR (BioGRID) [PMID 33961781]; CBLN4 (BioGRID) [PMID 33961781]; CCL3 (BioGRID) [PMID 33961781]; CFC1 (BioGRID) [PMID 33961781]; CFH (BioGRID) [PMID 34943047]; CHRD (IntAct/DIP/BioGRID/HPRD) [PMID 10479448, 11260715, 19429706, 20043912]; CLIP1 (IntAct/BioGRID) [PMID 28514442, 33961781]; COL1A1 (HPRD) [PMID 11283002]; COL5A1 (HPRD) [PMID 11741999]; COL5A2 (HPRD) [PMID 11741999]; COL7A1 (HPRD) [PMID 11986329]; CRISP2 (BioGRID) [PMID 33961781]; CST11 (BioGRID) [PMID 33961781]; CSTF1 (IntAct/BioGRID) [PMID 28514442, 33961781]; CSTF3 (IntAct/BioGRID) [PMID 28514442, 33961781]; DCN (IntAct) [PMID 20026052].
BMP1 interacts with DEFA1 (IntAct/BioGRID) [PMID 28514442, 33961781]; DEFA1B (IntAct/BioGRID) [PMID 28514442, 33961781]; DNAJB9 (BioGRID) [PMID 33961781]; DNASE1L1 (BioGRID) [PMID 33961781]; DVL2 (BioGRID) [PMID 34299191]; EDN3 (BioGRID) [PMID 33961781]; EEA1 (IntAct/BioGRID) [PMID 28514442]; ELSPBP1 (BioGRID) [PMID 33961781]; EPHA7 (BioGRID) [PMID 33961781]; EPHA8 (BioGRID) [PMID 33961781]; FBXO2 (BioGRID) [PMID 33961781]; FIBIN (BioGRID) [PMID 33961781]; FSTL4 (BioGRID) [PMID 33961781]; GEM (IntAct/BioGRID) [PMID 18230642, 18624398]; GGH (BioGRID) [PMID 33961781]; GH1 (IntAct/DIP) [PMID 17548836]; GID4 (IntAct/BioGRID) [PMID 28514442, 33961781]; GID8 (IntAct/BioGRID) [PMID 28514442, 33961781]; GOLGA4 (IntAct/BioGRID) [PMID 28514442, 33961781]; GPIHBP1 (BioGRID) [PMID 33961781]; GREM2 (BioGRID) [PMID 33961781]; HNRNPH1 (BioGRID) [PMID 26760575]; HSPA5 (IntAct/BioGRID) [PMID 28514442, 33961781]; HSPG2 (HPRD) [PMID 15591058]; IGFBP4 (BioGRID) [PMID 33961781].
BMP1 interacts with IL5RA (BioGRID) [PMID 33961781]; INA (IntAct/BioGRID) [PMID 28514442]; KIF2C (IntAct/BioGRID) [PMID 28514442, 33961781]; KIF5A (IntAct/BioGRID) [PMID 28514442, 33961781]; KLHL22 (BioGRID) [PMID 33961781]; KLK15 (BioGRID) [PMID 33961781]; KLK2 (BioGRID) [PMID 33961781]; LAMA3 (HPRD) [PMID 10806203]; LAMB3 (HPRD) [PMID 10806203]; LAMC2 (HPRD) [PMID 10806203]; LCN6 (BioGRID) [PMID 33961781]; LLCFC1 (BioGRID) [PMID 33961781]; LY86 (BioGRID) [PMID 33961781]; LYPD4 (BioGRID) [PMID 33961781]; LYZL1 (BioGRID) [PMID 33961781]; MAD1L1 (IntAct/BioGRID) [PMID 28514442, 33961781]; MAEA (IntAct/BioGRID) [PMID 28514442, 33961781]; MFAP4 (BioGRID) [PMID 33961781]; MKLN1 (IntAct/BioGRID) [PMID 28514442, 33961781]; MRE11 (IntAct/BioGRID) [PMID 28514442, 33961781]; MSMB (BioGRID) [PMID 33961781]; MSTN (IntAct/BioGRID) [PMID 23829672, 25543063, 33961781]; MYCN (BioGRID) [PMID 35013218]; NBN (IntAct/BioGRID) [PMID 28514442, 33961781]; NCAPD2 (IntAct/BioGRID) [PMID 28514442, 33961781].
BMP1 interacts with NCAPG (IntAct/BioGRID) [PMID 28514442, 33961781]; NCR3 (BioGRID) [PMID 33961781]; OIT3 (BioGRID) [PMID 33961781]; OS9 (BioGRID) [PMID 33961781]; PAEP (BioGRID) [PMID 33961781]; PCOLCE (IntAct) [PMID 20207734]; PDGFRA (BioGRID) [PMID 33961781]; PI15 (BioGRID) [PMID 33961781]; POGLUT2 (IntAct/BioGRID) [PMID 28514442, 33961781]; POGLUT3 (IntAct/BioGRID) [PMID 28514442, 33961781]; PON2 (BioGRID) [PMID 33961781]; PRG2 (BioGRID) [PMID 33961781]; PRKACB (IntAct/BioGRID) [PMID 28514442, 33961781]; PRKAR1B (BioGRID) [PMID 33961781]; PRL (IntAct/DIP) [PMID 17548836]; PRSS2 (BioGRID) [PMID 33961781]; RAD21 (IntAct/BioGRID) [PMID 28514442, 33961781]; RAD50 (IntAct/BioGRID) [PMID 28514442, 33961781]; RANBP10 (IntAct/BioGRID) [PMID 28514442, 33961781]; RANBP9 (IntAct/BioGRID) [PMID 28514442, 33961781]; RMND5A (IntAct/BioGRID) [PMID 28514442, 33961781]; RMND5B (IntAct/BioGRID) [PMID 28514442, 33961781]; SCGB2A2 (BioGRID) [PMID 33961781]; SDF2 (BioGRID) [PMID 33961781]; SDF2L1 (IntAct/BioGRID) [PMID 28514442, 33961781].
BMP1 interacts with SLURP1 (BioGRID) [PMID 33961781]; SMC2 (IntAct/BioGRID) [PMID 28514442, 33961781]; TGOLN2 (BioGRID) [PMID 35696571]; TLL1 (IntAct/BioGRID) [PMID 28514442, 33961781]; TLL2 (IntAct/BioGRID) [PMID 28514442, 33961781]; TP53 (IntAct/BioGRID) [PMID 18230642, 18624398]; TRGV3 (BioGRID) [PMID 33961781]; TWSG1 (HPRD) [PMID 11260715]; WDR25 (BioGRID) [PMID 33961781]; WDR26 (IntAct/BioGRID) [PMID 28514442, 33961781]; YLPM1 (IntAct/HPRD) [PMID 16169070]; ZMYND19 (IntAct/BioGRID) [PMID 28514442, 33961781]; ZNF213 (BioGRID) [PMID 33961781].